Compound: dopamine
Organism: Homo sapiens
Source: DrugCentral

Targets (16):
- ADRB1 (adrenoceptor beta 1): agonist; mechanism of action; pKi 5; gpcr
- DRD3 (dopamine receptor D3): agonist; pKi 9; gpcr
- TAAR1 (trace amine associated receptor 1): pKi 6.375; gpcr
- SLC6A2 (solute carrier family 6 member 2): pIC50 8.18; transporter
- SLC6A3 (solute carrier family 6 member 3): pKi 5.19; transporter
- HTR1A (5-hydroxytryptamine receptor 1A): pKi 5.084; gpcr
- DRD1 (dopamine receptor D1): agonist; pKi 9; gpcr
- DRD5 (dopamine receptor D5): agonist; pKi 9; gpcr
- GFER (growth factor, augmenter of liver regeneration): pAC50 5.85; enzyme
- ADRB2 (adrenoceptor beta 2): pKd 4.19; gpcr
- DRD2 (dopamine receptor D2): agonist; pKi 9; gpcr
- KDM4E (lysine demethylase 4E): pIC50 5.52; enzyme
- MTNR1B (melatonin receptor 1B): pKi 5.04; gpcr
- MTNR1A (melatonin receptor 1A): pKi 5.15; gpcr
- DRD4 (dopamine receptor D4): agonist; pKi 9; gpcr
- DBH (dopamine beta-hydroxylase): pKm 3; enzyme
